# hemosiderinuria

Organism: Mus musculus
Source: Mouse Genome Informatics, Mammalian Phenotype annotations of single-gene genotypes

the presence of hemosiderin in the urine; hemosiderin is an intracellular storage form of iron, found in the form of pigmented yellow to brown granules consisting of a complex of ferric hydroxides, polysaccharides, and proteins with an iron content of about 33 per cent by weight

Genes whose perturbation gives this phenotype (1):
- Cd59b (CD59b antigen): Cd59b<tm1Jha>/Cd59b<tm1Jha> PMID:12594949

Identifier: MP:0000327
Parent terms: is a abnormal urine homeostasis
